atp-binding cassette (abc) transporter complex
Homo sapiens, Harmonizome dataset COMPARTMENTS Text-mining Protein Localization Evidence Scores

A complex for the transport of metabolites into and out of the cell, typically comprised of four domains; two membrane-associated domains and two ATP-binding domains at the intracellular face of the membrane, that form a central pore through the plasma membrane. Each of the four core domains may be encoded as a separate polypeptide or the domains can be fused in any one of a number of ways into multidomain polypeptides. In Bacteria and Archaebacteria, ABC transporters also include substrate binding proteins to bind substrate external to the cytoplasm and deliver it to the transporter. (Gene Ontology, GO_0043190)

Set type: cellular component
Association: protein-cellular component associations from automated text-mining of biomedical literature
Measurement: association by text-mining

Genes (4):
PTBP1, FOLR2, FOLR1, HM13
